Organism: Homo sapiens
Source: Harmonizome dataset GO Biological Process Annotations 2025
Set type: biological process
Association: gene-biological process associations from curated gene annotations
Measurement: association by literature curation

Genes (32):
- ABHD4 (abhydrolase domain containing 4, N-acyl phospholipase B)
- ABHD5 (abhydrolase domain containing 5, lysophosphatidic acid acyltransferase)
- ABHD8 (abhydrolase domain containing 8)
- ACP6 (acid phosphatase 6, lysophosphatidic)
- AGPAT1 (1-acylglycerol-3-phosphate O-acyltransferase 1)
- AGPAT2 (1-acylglycerol-3-phosphate O-acyltransferase 2)
- AGPAT3 (1-acylglycerol-3-phosphate O-acyltransferase 3)
- AGPAT4 (1-acylglycerol-3-phosphate O-acyltransferase 4)
- AGPAT5 (1-acylglycerol-3-phosphate O-acyltransferase 5)
- DGKA (diacylglycerol kinase alpha)
- DGKB (diacylglycerol kinase beta)
- DGKD (diacylglycerol kinase delta)
- DGKE (diacylglycerol kinase epsilon)
- DGKG (diacylglycerol kinase gamma)
- DGKH (diacylglycerol kinase eta)
- DGKI (diacylglycerol kinase iota)
- DGKK (diacylglycerol kinase kappa)
- DGKQ (diacylglycerol kinase theta)
- DGKZ (diacylglycerol kinase zeta)
- GNPAT (glyceronephosphate O-acyltransferase)
- GPAM (glycerol-3-phosphate acyltransferase, mitochondrial)
- GPAT2 (glycerol-3-phosphate acyltransferase 2, mitochondrial)
- GPAT3 (glycerol-3-phosphate acyltransferase 3)
- GPAT4 (glycerol-3-phosphate acyltransferase 4)
- LCLAT1 (lysocardiolipin acyltransferase 1)
- LIPH (lipase H)
- LIPI (lipase I)
- LPCAT1 (lysophosphatidylcholine acyltransferase 1)
- LPCAT4 (lysophosphatidylcholine acyltransferase 4)
- PLD2 (phospholipase D2)
- PNPLA3 (patatin like domain 3, 1-acylglycerol-3-phosphate O-acyltransferase)
- PRKCSH (PRKCSH beta subunit of glucosidase II)

Gene set: phosphatidic acid biosynthetic process
The chemical reactions and pathways resulting in the formation of phosphatidic acid, any derivative of glycerol phosphate in which both the remaining hydroxyl groups of the glycerol moiety are esterified with fatty acids. (Gene Ontology, GO_0006654)
Link: http://amigo.geneontology.org/amigo/term/GO:0006654
